# aspartate-ammonia ligase activity

Organism: Rattus norvegicus
Source: Gene Ontology annotations
Aspect: molecular function
Evidence codes: IEA electronic annotation

Catalysis of the reaction: ATP + L-aspartate + NH4+ = AMP + diphosphate + L-asparagine.

Genes annotated directly (1):
- Asns (asparagine synthetase (glutamine-hydrolyzing)): enables, IEA

Identifier: GO:0004071
Parent terms: is a ammonia ligase activity
